Gene list: PMC7201093 F1
Species: Homo sapiens
Database: Enrichr library PFOCR Pathways 2023
Study: PMC7201093
Set type: genes read from a pathway figure of a published paper
Resource: https://pfocr.wikipathways.org/

Genes (15):
- BAD (BCL2 associated agonist of cell death)
- BAX (BCL2 associated X, apoptosis regulator)
- BDNF (brain derived neurotrophic factor)
- FAS (Fas cell surface death receptor)
- GSK3B (glycogen synthase kinase 3 beta)
- JAK2 (Janus kinase 2)
- MAK (male germ cell associated kinase)
- MFN2 (mitofusin 2)
- NOTCH1 (notch receptor 1)
- NQO1 (NAD(P)H quinone dehydrogenase 1)
- PTEN (phosphatase and tensin homolog)
- RORA (RAR related orphan receptor A)
- RYR2 (ryanodine receptor 2)
- SIRT1 (sirtuin 1)
- SIRT3 (sirtuin 3)
